Organism: Rattus norvegicus
Source: Gene Ontology annotations
Aspect: biological process
Evidence codes: IBA biological aspect of ancestor; IEA electronic annotation; IEP expression pattern; ISO sequence orthology

Genes annotated directly (15):
- Pcsk1 (proprotein convertase subtilisin/kexin type 1): involved in, IEP PMID:15208361
- Srd5a1 (steroid 5 alpha-reductase 1): involved in, IEP PMID:8770891
- Aldh1a2 (aldehyde dehydrogenase 1 family, member A2): involved in, IEP PMID:17180597
- Ets1 (ETS proto-oncogene 1, transcription factor): involved in, IEP PMID:8946059
- Sox3 (SRY-box transcription factor 3): involved in, ISO
- Hesx1 (HESX homeobox 1): acts upstream of or within, ISO | involved in, IBA; IEA; ISO
- Aldh1a3 (aldehyde dehydrogenase 1 family, member A3): involved in, IEP PMID:17180597
- Msx1 (msh homeobox 1): involved in, IEP PMID:16451220
- Cdh1 (cadherin 1): involved in, IEP PMID:17373711
- Sall1 (spalt-like transcription factor 1): involved in, IEA; ISO
- Adcyap1 (adenylate cyclase activating polypeptide 1): involved in, IEP PMID:18160680
- Six3 (SIX homeobox 3): acts upstream of or within, ISO | involved in, ISO
- Prop1 (PROP paired-like homeobox 1): acts upstream of or within, ISO | involved in, IEA
- Inhbb (inhibin subunit beta B): involved in, IEP PMID:18160680
- Sox2 (SRY-box transcription factor 2): involved in, ISO

Genes annotated directly: acts upstream of or within, ISO (21):
Bmp4 Bmpr1a Creb1 Fgf10 Gata2 Gli1 Gli2 Hes1 Hmga2 Isl1 Kdm1a Lhx3 Nkx2-1 Nog Pax6 Pitx1 Pitx2 Pou1f1 Rbpj Tbx19 Tcf7l2

Further genes annotated to more specific terms (13):
Fgf8, Pou3f2, Bmp2, Wnt4, Ghrhr, Gsx1, Fgf2, Drd2, Slc6a3, Ghrh, Wnt5a, Duox2, Otp

GO term: pituitary gland development
The progression of the pituitary gland over time from its initial formation until its mature state. The pituitary gland is an endocrine gland that secretes hormones that regulate many other glands.
Identifier: GO:0021983
Parent terms: is a gland development; part of diencephalon development; part of endocrine system development
Child terms with annotated genes: adenohypophysis development (14); neurohypophysis development (2); hypophysis morphogenesis (3)
